Disease: hereditary neutrophilia
Species: Xenopus laevis
Database: Alliance of Genome Resources disease annotations
Description: A leukocyte disease characterized by autosomal dominant inheritance of lifelong, persistent elevated neutrophil counts primarily consisting of segmented neutrophils that has material basis in heterozygous mutation in the colony stimulating factor 3 receptor (CSF3R) gene on chromosome 1p34.
Identifier: DOID:0090120
Parent terms: is a autosomal dominant disease; is a leukocyte disease
Evidence codes: IEA electronic annotation

Associated genes (1):
- csf3r.L (colony stimulating factor 3 receptor L homeolog): implicated via orthology, IEA based on CSF3R (Hsa)
